Organism: Homo sapiens
Source: Human Phenotype Ontology gene annotations

Genes with this phenotype in their diseases (1):
- MYH3 (myosin heavy chain 3): Freeman-Sheldon syndrome (OMIM:193700)

Phenotype: Whistling appearance
An abnormality of facial morphology characterized by a small mouth opening and constant contraction of the lips as if the patient were whistling.
Identifier: HP:0000346
Synonyms: Whistling facial appearance
Parent terms: is a Pursed lips
